congenital leptin deficiency
Rattus norvegicus, Rat Genome Database disease ontology annotations

A syndrome characterized by severe early-onset obesity, hyperphagia, hypogonadotropic hypogonadism, and neuroendocrine and metabolic dysfunction that has material basis in homozygous or compound heterozygous mutation in LEP on chromosome 7q32.1.

Identifier: DOID:0111334
Synonyms: LEPD; leptin deficiency; leptin deficiency or dysfunction; leptin dysfunction; nonsyndromic morbid obesity 1; obesity due to congenital leptin deficiency
Parent terms: is a autosomal recessive disease; is a physical disorder; is a morbid obesity; is a syndrome; is a inherited metabolic disorder
Evidence codes: ISO sequence orthology

Genes annotated directly (2):
- Lepr (leptin receptor): ISO from ClinVar PMID:25741868
- Lep (leptin): ISO from OMIM; ISO from ClinVar PMID:15937081
